# ZNF112 (zinc finger protein 112)

Organism: Homo sapiens
Source: DoRothEA, low-confidence levels D and E
Confidence scale: A (highest, curated) to E (lowest, predicted from motifs or co-expression)

Confidence E, positive mode of regulation (73):
- ZNF623 (zinc finger protein 623)
- SENP8 (SUMO peptidase family member, NEDD8 specific)
- ZSCAN29 (zinc finger and SCAN domain containing 29)
- PAXIP1 (PAX interacting protein 1)
- ZNF180 (zinc finger protein 180)
- ZNF45 (zinc finger protein 45)
- KIN (Kin17 DNA and RNA binding protein)
- ZNF75A (zinc finger protein 75A)
- ZNF223 (zinc finger protein 223)
- FASTKD3 (FASTK mitochondrial RNA regulator 3)
- CDC23 (cell division cycle 23)
- DBR1 (debranching RNA lariats 1)
- EDRF1 (erythroid differentiation regulatory factor 1)
- ZNF549 (zinc finger protein 549)
- ZNF701 (zinc finger protein 701)
- ZNF772 (zinc finger protein 772)
- ZNF845 (zinc finger protein 845)
- ZNF181 (zinc finger protein 181)
- ZNF84 (zinc finger protein 84)
- ZNF420 (zinc finger protein 420)
- ZNF197 (zinc finger protein 197)
- TEFM (transcription elongation factor, mitochondrial)
- E2F6 (E2F transcription factor 6)
- ZNF253 (zinc finger protein 253)
- ZNF140 (zinc finger protein 140)
- ZNF354C (zinc finger protein 354C)
- KAT14 (lysine acetyltransferase 14)
- PGBD4 (piggyBac transposable element derived 4)
- ZNF302 (zinc finger protein 302)
- ZNF14 (zinc finger protein 14)
- ZNF607 (zinc finger protein 607)
- ZNF225 (zinc finger protein 225)
- ZNF322 (zinc finger protein 322)
- GOPC (golgi associated PDZ and coiled-coil motif containing)
- ZNF613 (zinc finger protein 613)
- ZNF234 (zinc finger protein 234)
- ZNF510 (zinc finger protein 510)
- ZNF229 (zinc finger protein 229)
- ESCO1 (establishment of sister chromatid cohesion N-acetyltransferase 1)
- ZNF582 (zinc finger protein 582)
- MTERF1 (mitochondrial transcription termination factor 1)
- ZNF776 (zinc finger protein 776)
- ZSCAN9 (zinc finger and SCAN domain containing 9)
- SCYL3 (SCY1 like pseudokinase 3)
- WDCP (WD repeat and coiled coil containing)
- NKAPD1 (NKAP domain containing 1)
- FPGT (fucose-1-phosphate guanylyltransferase)
- ZNF23 (zinc finger protein 23)
- ZBED8L (ZBED8 like)
- ZNF397 (zinc finger protein 397)
- ZNF350 (zinc finger protein 350)
- ZNF790 (zinc finger protein 790)
- ZNF606 (zinc finger protein 606)
- ZNF470 (zinc finger protein 470)
- KRIT1 (KRIT1 ankyrin repeat containing)
- ZNF570 (zinc finger protein 570)
- ZNF780A (zinc finger protein 780A)
- ZFP30 (ZFP30 zinc finger protein)
- ZNF260 (zinc finger protein 260)
- ZFP3 (ZFP3 zinc finger protein)
- ZNF585A (zinc finger protein 585A)
- ZSCAN12 (zinc finger and SCAN domain containing 12)
- ZNF569 (zinc finger protein 569)
- ZNF37A (zinc finger protein 37A)
- ZNF502 (zinc finger protein 502)
- THAP1 (THAP domain containing 1)
- MTNAP1 (mitochondrial nucleoid associated protein 1)
- ZSCAN20 (zinc finger and SCAN domain containing 20)
- ZNF879 (zinc finger protein 879)
- ZNF594 (zinc finger protein 594)
- PALB2 (partner and localizer of BRCA2)
- ZNF585B (zinc finger protein 585B)
- ZNF175 (zinc finger protein 175)
